Organism: Homo sapiens
Source: miEAA, GO Annotations indirect mature

microRNAs (25):
hsa-miR-7-2-3p, hsa-miR-4698, hsa-miR-106a-3p, hsa-miR-519b-3p, hsa-miR-4295, hsa-miR-95-5p, hsa-miR-454-3p, hsa-miR-8063, hsa-miR-3666, hsa-miR-8066, hsa-miR-519c-3p, hsa-miR-301b-3p, hsa-miR-7-1-3p, hsa-miR-4668-3p, hsa-miR-5688, hsa-miR-224-5p, hsa-miR-495-3p, hsa-miR-6513-3p, hsa-miR-301a-3p, hsa-miR-519a-3p, hsa-miR-633, hsa-miR-130a-3p, hsa-miR-130b-3p, hsa-miR-551b-5p, hsa-miR-302c-5p

microRNA set: molybdopterin synthase activity (GO:0030366)
